ZNF227 human tf ARCHS4 coexpression
Homo sapiens, Enrichr library ARCHS4 TFs Coexp

Set type: genes whose expression correlates most with the named gene across public RNA-seq samples
Resource: http://amp.pharm.mssm.edu/archs4

Genes (299):
AC005154.8 AC007040.11 AC010900.2 AC084219.2 AEN ANHX AP3M2 ARHGAP19-SLIT1 ARL6IP1 ASB9P1 ASPM BAG5 BAK1P1 BARD1 BCOR BEND4 BLM BRCA2 BTBD17 BUB1 BUB3 BYSL C18orf54 CASP8AP2 CBX5
CBY1 CCDC117 CCDC121 CCNB1 CCNB2 CCT2 CCT4 CCT8 CD200R1 CDC25C CDC7 CDCA2 CDCA3 CDK1 CEBPG CENPE CENPQ CEP41 CEP76 CEP89 CHAF1B CHEK1 CIAPIN1 CIBAR1 CLUL1
CNPY4 COCH CSE1L CSTF3 CTC-359D24.3 CUL4A DAZL DCAF4L1 DCAF4L2 DCP2 DDIAS DDX53 DEPDC1B DIP2C-AS1 DLGAP5 DMAC2 DMRT1 DPY19L2P1 DPY19L3 DRG1 ECT2 EIF5A2P1 EMC2 ERLIN2 ESCO2
ESPL1 ETF1P1 EXO1 EXOSC9 FAM111B FAM86B2 FAM86KP FANCI FANCM FBXO5 FOXC1 FZD3 G2E3 GEMIN2 GGPS1 GMPS GTF3C3 GTF3C5 HACD3 HASPIN HDAC2 HEATR1 HJURP HMGA1P2 HMGN1P2
HNRNPA1 HNRNPA1P53 HNRNPC HNRNPDL HSPA8P19 ILF2 IRS4 JADE3 KHDRBS2 KIAA1958 KIF14 KIF15 KIF17 KIF18B KIF22 KIF23 KIF24 KIF2C KLHL27 KNSTRN KNTC1 KPNA2 LBR LDHB LEMD3
LRRC3B LRRC40 LUZP4 MAGT1 MATR3 MCM10 MCM7 MESTP1 METTL4 MKI67 MMS22L MRPS31P5 MTERF3 MUSK MYO1H NAA25 NDC1 NDC80 NDUFA9P1 NEIL3 NEK2 NEK3 NGLY1 NKX2-4 NLE1
NOC3L NUDT16L2P NUF2 NUP133 NUP155 NUP62 NUSAP1 OR13E1P OR3A2 PA2G4P3 PARP2 PARP4P1 PBK PCDHGA8 PGAP1 PIAS1 PIBF1 PIWIL2 PMAIP1 PNPT1P1 PNRC2 POLA1 POLD3 PPIL1 PRDM13
PRIM1 PRMT1P1 PTBP2 PWP2 RALGAPA1P1 RAN RBBP7 RBM15 RBM46 RBM7 RBMX RFWD3 RIF1 RLIM RNPS1 RO60 RP11-139K1.2 RP11-161H23.8 RP11-162A12.3 RP11-307P22.1 RP11-355K23B.1 RP11-364B14.3 RP11-472I20.6 RP11-478C6.5 RP11-637O19.3
RP11-646I6.3 RP11-99A14.1 RP3-405J10.2 RP4-675G8.3 RP6-24A23.6 RPL19P14 RPL35AP32 RPS2P41 SAMD13 SASS6 SCLT1 SCML1 SDE2 SERTAD4 SESN2 SINHCAF SKP1 SLC25A31 SMC1A SMC3 SMU1 SPATA21 SPDL1 SRBD1 SRSF10
SRSF3 SRSF7 ST13P6 ST8SIA1 STIL TADA1 TAF4B TAF7 TASOR2 TCP1 TDP1 TEX10 THAP1 THAP9 TICRR TLX1 TMA16P1 TMEM209 TMPO TOB1 TOP2A TRAV21 TRIM59 TSPAN6 TSR1
TTBK2 TTK TUBA1B UBA2 UNG URAD URB2 USP1 VN1R87P VN2R19P WDR35 WDR62 XRRA1 YEATS4 ZCWPW1 ZFP82 ZHX1 ZIK1 ZKSCAN8 ZMYM1 ZNF10 ZNF14 ZNF146 ZNF155 ZNF169
ZNF207 ZNF226 ZNF234 ZNF235 ZNF248 ZNF254 ZNF37BP ZNF418 ZNF420 ZNF426 ZNF45 ZNF451 ZNF473 ZNF518A ZNF529 ZNF546 ZNF573 ZNF703 ZNF711 ZNF728 ZNF780B ZNF829 ZNF850 ZNF93
